Organism: Homo sapiens
Source: DISEASES (Jensen lab), knowledge channel; confidence from 1 to 5

Genes annotated directly (2):
- SLC3A1 (solute carrier family 3 member 1): confidence 5, MedlinePlus | confidence 4, UniProtKB-KW
- SLC7A9 (solute carrier family 7 member 9): confidence 5, MedlinePlus | confidence 4, UniProtKB-KW

Term: cystinuria
An amino acid metabolic disorder that involves the formation of cystine stones in the kidneys, ureter, and bladder.
Identifier: DOID:9266
Synonyms: CSNU; CSNU1; CSNU3; cystinurias; SLC3A1-RELATED CONDITION
Parent terms: is a urolithiasis; is a ureteral disease; is a bladder disease; is a Renal Aminoacidurias; is a amino acid metabolic disorder
